Organism: Homo sapiens
Source: Gene Ontology annotations
Aspect: biological process
Evidence codes: IBA biological aspect of ancestor; IDA direct assay; IEA electronic annotation

Genes annotated directly (6):
- IL6ST (interleukin 6 cytokine family signal transducer): involved in, IDA PMID:11294841; IDA PMID:12643274; IDA PMID:8999038
- JAK1 (Janus kinase 1): involved in, IDA PMID:11294841
- JAK2 (Janus kinase 2): involved in, IDA PMID:11294841
- LIF (LIF interleukin 6 family cytokine): involved in, IDA PMID:11294841; IDA PMID:12643274; IDA PMID:20624457; IDA PMID:22783022; 3 more
- LIFR (LIF receptor subunit alpha): involved in, IDA PMID:11294841; IDA PMID:12643274; IDA PMID:8999038
- STAT3 (signal transducer and activator of transcription 3): involved in, IDA PMID:11294841

GO term: leukemia inhibitory factor signaling pathway
The series of molecular signals initiated by the binding of a leukemia inhibitory factor to its receptor on the surface of a target cell, and ending with the regulation of a downstream cellular process, e.g. transcription.
Identifier: GO:0048861
Synonyms: leukemia inhibitory factor signalling pathway
Parent terms: is a enzyme-linked receptor protein signaling pathway
